# WP_SELECTIVE_EXPRESSION_OF_CHEMOKINE_RECEPTORS_DURING_T_CELL_POLARIZATION

Organism: Homo sapiens
Source: MSigDB 2026.2.Hs, WikiPathways

Selective expression of chemokine receptors during T cell polarization

Members (29):
- CCR1 (C-C motif chemokine receptor 1)
- CD4 (CD4 molecule)
- CCR3 (C-C motif chemokine receptor 3)
- CD40LG (CD40 ligand)
- CXCR4 (C-X-C motif chemokine receptor 4)
- IL12RB1 (interleukin 12 receptor subunit beta 1)
- IL12A (interleukin 12A)
- CCL3 (C-C motif chemokine ligand 3)
- IL4 (interleukin 4)
- CSF2 (colony stimulating factor 2)
- TGFB1 (transforming growth factor beta 1)
- CXCR3 (C-X-C motif chemokine receptor 3)
- IL5 (interleukin 5)
- CCR4 (C-C motif chemokine receptor 4)
- IL18R1 (interleukin 18 receptor 1)
- TGFB3 (transforming growth factor beta 3)
- IFNG (interferon gamma)
- CD28 (CD28 molecule)
- IFNGR1 (interferon gamma receptor 1)
- IL2 (interleukin 2)
- CCL4 (C-C motif chemokine ligand 4)
- IFNGR2 (interferon gamma receptor 2)
- CCR5 (C-C motif chemokine receptor 5)
- IL12B (interleukin 12B)
- TGFB2 (transforming growth factor beta 2)
- IL12RB2 (interleukin 12 receptor subunit beta 2)
- CCR7 (C-C motif chemokine receptor 7)
- CCR2 (C-C motif chemokine receptor 2)
- IL4R (interleukin 4 receptor)

Exact source: WP4494
